age related macular degeneration 14
Mus musculus, Alliance of Genome Resources disease annotations

An age related macular degeneration associated with variation at or near the C2 and CFB genes on chromosome 6p21.

Identifier: DOID:0110026
Synonyms: ARMD14
Parent terms: is a age related macular degeneration
Evidence codes: IEA electronic annotation

Associated genes (2):
- Cfb (complement factor B): implicated via orthology, IEA based on CFB (Hsa)
- C2 (complement C2): implicated via orthology, IEA based on C2 (Hsa)
